Organism: Homo sapiens
Source: Rat Genome Database disease ontology annotations
Evidence codes: IAGP association of genotype and phenotype

Genes annotated directly (1):
- TM4SF20 (transmembrane 4 L six family member 20): IAGP from ClinVar; IAGP from OMIM; IAGP from ClinVar PMID:23810381; 2 more

Disease: Specific Language Impairment 5
Identifier: DOID:9004636
Synonyms: SLI5; TM4SF20-RELATED CONDITION
Parent terms: is a specific language impairment
